# CTC-203F4.2

Organism: Homo sapiens
Source: miEAA, NPInter mature

microRNAs (1):
- hsa-miR-409-5p
